Organism: Homo sapiens
Source: Enrichr library DisGeNET
Set type: genes associated with a disease
Resource: https://www.disgenet.org

Genes (16):
- CFC1 (cryptic, EGF-CFC family member 1)
- SUCLG1 (succinate-CoA ligase GDP/ADP-forming subunit alpha)
- ZFPM2 (zinc finger protein, FOG family member 2)
- MMP21 (matrix metallopeptidase 21)
- FOXC2 (forkhead box C2)
- HOXA1 (homeobox A1)
- SMG9 (SMG9 nonsense mediated mRNA decay factor)
- GATA6 (GATA binding protein 6)
- GDF1 (growth differentiation factor 1)
- NKX2-6 (NK2 homeobox 6)
- DIS3L2 (DIS3 like 3'-5' exoribonuclease 2)
- NKX2-5 (NK2 homeobox 5)
- SEMA3E (semaphorin 3E)
- TBX1 (T-box transcription factor 1)
- CHD7 (chromodomain helicase DNA binding protein 7)
- TMEM260 (transmembrane protein 260)

Gene set: Interrupted aortic arch
